GO term: single-stranded DNA helicase activity
Species: Schizosaccharomyces pombe
Database: Gene Ontology annotations
Description: Catalysis of the reaction: ATP + H2O = ADP + phosphate, in the presence of single-stranded DNA; drives the unwinding of a DNA helix.
Identifier: GO:0017116
Synonyms: single-stranded DNA-dependent ATP-dependent DNA helicase activity; single-stranded DNA-dependent ATPase activity; ssDNA-dependent ATP-dependent DNA helicase activity; ssDNA-dependent ATPase activity
Parent terms: is a DNA helicase activity
Child terms with annotated genes: single-stranded 3'-5' DNA helicase activity (4)
Aspect: molecular function
Evidence codes: IBA biological aspect of ancestor; IDA direct assay; IEA electronic annotation

Genes annotated directly (3):
- dna2 (DNA replication endonuclease-helicase Dna2): enables, IEA
- mgs1 (DNA replication ATPase): enables, IBA
- pfh1 (DNA repair and recombination protein): enables, IDA PMID:15302919

Genes annotated directly: contributes to, IBA (5):
- mcm7 (DNA replication licensing factor Mcm7)
- mcm4 (MCM DNA helicase complex subunit Mcm4)
- mcm5 (MCM DNA helicase complex subunit Mcm5)
- mcm2 (MCM DNA helicase complex subunit Mcm2)
- mcm3 (MCM DNA helicase complex subunit Mcm3)

Further genes annotated to more specific terms (2):
fbh1 mcm6
